Hypomaturation amelogenesis imperfecta
Homo sapiens, Orphanet rare diseases and associated genes

Identifier: ORPHA:100033
Parent terms: is a Amelogenesis imperfecta

Associated genes (7):
- GPR68 (G protein-coupled receptor 68): disease-causing germline mutation(s) (loss of function), PMID:27693231
- SLC24A4 (solute carrier family 24 member 4): disease-causing germline mutation(s), PMID:24621671
- AMELX (amelogenin X-linked): disease-causing germline mutation(s), PMID:23251683
- ODAPH (odontogenesis associated phosphoprotein): disease-causing germline mutation(s) (loss of function), PMID:22901946
- MMP20 (matrix metallopeptidase 20): disease-causing germline mutation(s), PMID:15744043
- WDR72 (WD repeat domain 72): disease-causing germline mutation(s), PMID:19853237
- KLK4 (kallikrein related peptidase 4): disease-causing germline mutation(s), PMID:21597265
